Organism: Drosophila melanogaster
Source: Gene Ontology annotations
Aspect: biological process
Evidence codes: HMP high-throughput mutant phenotype; IEA electronic annotation; IGI genetic interaction; IMP mutant phenotype

Genes annotated directly (21):
- dlp (dally-like): involved in, IMP PMID:20501592
- osa (osa): involved in, IMP PMID:9271118
- Gug (Grunge): involved in, HMP PMID:15166158
- shg (shotgun): involved in, IMP PMID:23751496
- Caf1-55 (Chromatin assembly factor 1, p55 subunit): involved in, IMP PMID:21490066
- danr (distal antenna-related): involved in, IMP PMID:17493605; IEA
- crm (cramped): involved in, IMP PMID:9310333
- Kdm2 (Lysine demethylase 2): involved in, IGI with Pc PMID:18923078; IGI with trx PMID:18923078; IGI with ash1 PMID:18923078
- upd2 (unpaired 2): involved in, IMP PMID:16277982
- ihog (interference hedgehog): involved in, IMP PMID:16630821
- kis (kismet): involved in, IMP PMID:10021337
- Abd-B (Abdominal B): involved in, IMP PMID:12202035
- wol (wollknaeuel): involved in, HMP PMID:15166158
- lilli (lilliputian): involved in, HMP PMID:15166158
- spen (split ends): involved in, IMP PMID:10556062
- Stat92E (Signal-transducer and activator of transcription protein at 92E): involved in, IMP PMID:16277982
- Dsp1 (Dorsal switch protein 1): involved in, IMP PMID:11139505
- CTCF (CTCF): involved in, IMP PMID:17805343
- cad (caudal): involved in, IMP PMID:10476966
- dan (distal antenna): involved in, IMP PMID:17493605; IEA
- dany (distal antenna-young): involved in, IEA

Further genes annotated to more specific terms (15):
- Antp (Antennapedia)
- caly (calypso)
- croc (crocodile)
- Dfd (Deformed)
- gt (giant)
- hth (homothorax)
- jing (jing)
- kn (knot)
- pb (proboscipedia)
- Pc (Polycomb)
- rt (rotated abdomen)
- slp1 (sloppy paired 1)
- tio (tiptop)
- tsh (teashirt)
- Ubx (Ultrabithorax)

GO term: segment specification
The process in which segments assume individual identities; exemplified in insects by the actions of the products of the homeotic genes.
Identifier: GO:0007379
Parent terms: is a pattern specification process; part of segmentation
Child terms with annotated genes: specification of segmental identity, head (11); specification of segmental identity, trunk (7)
